# response to blue light

Organism: Arabidopsis thaliana
Source: Gene Ontology annotations
Aspect: biological process
Evidence codes: IBA biological aspect of ancestor; IDA direct assay; IEA electronic annotation; IEP expression pattern; IGI genetic interaction; IMP mutant phenotype

Any process that results in a change in state or activity of a cell or an organism (in terms of movement, secretion, enzyme production, gene expression, etc.) as a result of a blue light stimulus. Blue light is electromagnetic radiation with a wavelength of between 440 and 500nm.

Genes annotated directly (62):
- 5PTASE13 (Endonuclease/exonuclease/phosphatase family protein): acts upstream of or within, IEP PMID:18252844; IMP PMID:18252844
- ABCB1 (ATP binding cassette subfamily B1): acts upstream of or within, IMP PMID:15908594 | involved in, IEA
- ABCB19 (ATP binding cassette subfamily B19): acts upstream of or within, IMP PMID:15908594 | involved in, IMP PMID:32855213; IEA
- ACDO1 (Protein kinase superfamily protein): involved in, IMP PMID:25882344
- AT1G10120 (basic helix-loop-helix (bHLH) DNA-binding superfamily protein): involved in, IDA PMID:24130508
- AT1G63980 (D111/G-patch domain-containing protein): involved in, IDA PMID:36396657
- AT2G16365 (F-box family protein): involved in, IEP PMID:29263319
- AT2G47890 (B-box type zinc finger protein with CCT domain-containing protein): acts upstream of or within, IEP PMID:33367254
- AT3G01490 (Protein kinase superfamily protein): involved in, IMP PMID:29101334; IMP PMID:31904040; IEA
- AT4G18950 (Integrin-linked protein kinase family): involved in, IMP PMID:28358053
- AT4G33980 (uncharacterized protein): involved in, IEP PMID:27837007
- AT4G34550 (F-box protein): involved in, IEP PMID:29263319
- AT5G20610 (EEIG1/EHBP1 protein amino-terminal domain protein): involved in, IMP PMID:26324877; IBA
- AT5G48560 (basic helix-loop-helix (bHLH) DNA-binding superfamily protein): involved in, IDA PMID:24130508
- AT5G50000 (Protein kinase superfamily protein): involved in, IMP PMID:29101334; IMP PMID:31904040; IEA
- AT5G52660 (Homeodomain-like superfamily protein): involved in, IMP PMID:38481435
- AT5G65300 (uncharacterized protein): involved in, IMP PMID:33281837
- CIB1 (cryptochrome-interacting basic-helix-loop-helix 1): involved in, IEP PMID:24101505; IDA PMID:24130508; IDA PMID:24780222
- CIB5 (cryptochrome-interacting basic-helix-loop-helix 5): involved in, IDA PMID:24130508
- ckl3 (casein kinase I-like 3): acts upstream of or within, IEP PMID:23897926
- ckl4 (casein kinase I-like 4): acts upstream of or within, IEP PMID:23897926
- COR27 (cold regulated protein 27): involved in, IEP PMID:27837007
- CRY1 (cryptochrome 1): acts upstream of or within, IMP PMID:12324610 | involved in, IMP PMID:12857830; IMP PMID:21511871; IDA PMID:21511872; IMP PMID:22147516; 7 more
- CRY2 (cryptochrome 2): acts upstream of or within, IMP PMID:9565033 | involved in, IMP PMID:12857830; IEP PMID:20624951; IDA PMID:21511872; IDA PMID:21514160; 4 more
- CYCH;1 (cyclin H;1): involved in, IMP PMID:23656895
- DRT111 (D111/G-patch domain-containing protein): involved in, IMP PMID:28760995
- EHB1 (Calcium-dependent lipid-binding (CaLB domain) family protein): acts upstream of or within, IMP PMID:21367967
- FHL (far-red-elongated hypocotyl1-like protein): acts upstream of or within, IMP PMID:16045472
- FIP37 (FKBP12 interacting protein 37): involved in, IGI with CRY1 PMID:36305219
- FKF1 (flavin-binding, kelch repeat, f box 1): acts upstream of or within, IDA PMID:17872410 | involved in, IBA; IEA
- FTSZ1-1 (homolog of bacterial cytokinesis Z-ring protein FTSZ 1-1): involved in, IMP PMID:16113226
- GBF2 (G-box binding factor 2): acts upstream of or within, IDA PMID:9193069
- GI (gigantea protein (GI)): acts upstream of or within, IDA PMID:17872410
- HB-1: acts upstream of or within, IEP PMID:16055682
- HB16 (homeobox protein 16): acts upstream of or within, IMP PMID:14623244
- HB23 (homeobox protein 23): acts upstream of or within, IDA PMID:29686058
- HB52 (homeobox protein 52): acts upstream of or within, IEP PMID:16055682
- iPGAM1 (Phosphoglycerate mutase, 2,3-bisphosphoglycerate-independent): involved in, IGI with UniProtKB:Q9M9K1 PMID:21813794; IEA
- iPGAM2 (Phosphoglycerate mutase, 2,3-bisphosphoglycerate-independent): involved in, IGI with UniProtKB:Q9M9K1 PMID:21813794; IEA
- LCL1 (LHY/CCA1-like 1): involved in, IMP PMID:38481435
- LKP2 (LOV KELCH protein 2): involved in, IBA
- LSH1 (LIGHT-DEPENDENT SHORT HYPOCOTYLS-like protein (DUF640)): acts upstream of or within, IGI with PHYA PMID:14871309
- MYB60 (myb domain protein 60): involved in, IEP PMID:16005291
- PHOT1 (phototropin 1): acts upstream of or within, IGI with PHOT2 PMID:15749755 | involved in, IMP PMID:14739272; IMP PMID:31904040; IMP PMID:32855213
- PHOT2 (phototropin 2): acts upstream of or within, IGI with PHOT1 PMID:15749755 | involved in, IMP PMID:14739272; IMP PMID:31904040; IMP PMID:32855213
- PMI1 (plastid movement impaired1): involved in, IMP PMID:16113226; IMP PMID:25154696; IMP PMID:26324877; IBA
- PMI15 (pseudo): acts upstream of or within, IMP PMID:16778016
- PMI2 (PLASTID MOVEMENT IMPAIRED protein (DUF827)): acts upstream of or within, IMP PMID:16778016
- PRSL1 (GRAM domain family protein): acts upstream of or within, IMP PMID:22585556
- PTAC12 (plastid transcriptionally active 12): involved in, IEP PMID:20603003
- RPP8 (Disease resistance protein (CC-NBS-LRR class) family): involved in, IEP PMID:20624951
- RVE8 (Homeodomain-like superfamily protein): involved in, IMP PMID:38481435
- SMP2 (Pre-mRNA splicing Prp18-interacting factor): involved in, IMP PMID:35222493
- SPA1 (SPA (suppressor of phyA-105) protein family): involved in, IMP PMID:21511871; IDA PMID:21511872; IDA PMID:21514160; IBA
- SPA2 (SPA1-related 2): involved in, IBA
- SPA3 (SPA1-related 3): involved in, IBA
- SPA4 (SPA1-related 4): involved in, IMP PMID:21511871; IBA
- TCP2 (TEOSINTE BRANCHED 1, cycloidea and PCF transcription factor 2): involved in, IEP PMID:26596765
- TZP (zinc knuckle (CCHC-type) family protein): acts upstream of or within, IDA PMID:29686058
- UNE10 (basic helix-loop-helix (bHLH) DNA-binding superfamily protein): acts upstream of or within, IMP PMID:31732705
- XCT (XAP5 family protein): acts upstream of or within, IMP PMID:18515502
- ZTL (Galactose oxidase/kelch repeat superfamily protein): involved in, IBA; IEA

Genes annotated directly: involved in, IEA (6):
ABCB13, AT3G22750, AT4G14780, ATMRK1, PHYC, PLPB

Further genes annotated to more specific terms (45):
- ANNAT1 (annexin 1)
- ANNAT2 (annexin 2)
- AT1G02330 (integrator complex subunit-like protein)
- AT1G18810 (phytochrome kinase substrate-like protein)
- AT2G44830 (Protein kinase superfamily protein)
- AT3G06630 (protein kinase family protein)
- AT3G44450 (uncharacterized protein)
- AT3G44610 (Protein kinase superfamily protein)
- AT3G52740 (uncharacterized protein)
- AT5G03640 (Protein kinase superfamily protein)
- ATPK7 (Protein kinase superfamily protein)
- BBX18 (B-box zinc finger family protein)
- BBX32 (B-box 32)
- D6PK (D6 protein kinase)
- D6PKL1 (D6 protein kinase like 1)
- D6PKL2 (D6 protein kinase like 2)
- ELIP1 (Chlorophyll A-B binding family protein)
- ELIP2 (Chlorophyll A-B binding family protein)
- GCR1 (G-protein-coupled receptor 1)
- GP ALPHA 1 (G protein alpha subunit 1)
- GRV2 (DNAJ heat shock N-terminal domain-containing protein)
- HFR1 (basic helix-loop-helix (bHLH) DNA-binding superfamily protein)
- HRB1 (Drought-responsive family protein)
- JAC1 (J-domain protein required for chloroplast accumulation response 1)
- LEC1 (Histone superfamily protein)
- NF-YA5 (nuclear factor Y, subunit A5)
- NPH3 (Phototropic-responsive NPH3 family protein)
- NPH4 (Transcriptional factor B3 family protein / auxin-responsive factor AUX/IAA-like protein)
- PD1 (prephenate dehydratase 1)
- PHYA (phytochrome A)
- PHYB (phytochrome B)
- PHYD (phytochrome D)
- PHYE (phytochrome E)
- PIF4 (phytochrome interacting factor 4)
- PIL6 (phytochrome interacting factor 3-like 6)
- PKS1 (phytochrome kinase substrate 1)
- PKS2 (phytochrome kinase substrate 2)
- PKS4 (phytochrome kinase substrate 4)
- PP7 (serine/threonine phosphatase 7)
- PRN (pirin)
- RAX2 (Duplicated homeodomain-like superfamily protein)
- ROC1 (rotamase CYP 1)
- RPT2 (Phototropic-responsive NPH3 family protein)
- SIGE (sigma factor E)
- SIGF (RNApolymerase sigma-subunit F)

Identifier: GO:0009637
Synonyms: blue light response; blue-light response; response to blue light stimulus
Parent terms: is a response to light stimulus
Child terms with annotated genes: phototropism (28); response to low fluence blue light stimulus by blue low-fluence system (8); response to high fluence blue light stimulus by blue high-fluence system (1); cellular response to blue light (32)
